transcription factor TFIIIB complex
Sus scrofa, Gene Ontology annotations

A transcription factor complex that is involved in regulating transcription from RNA polymerase III (Pol III) promoters. TFIIIB contains the TATA-binding protein (TBP) and two Pol III-specific proteins, B'' and BRF.

Identifier: GO:0000126
Parent terms: is a RNA polymerase III transcription regulator complex
Aspect: cellular component
Evidence codes: IBA biological aspect of ancestor; IEA electronic annotation

Genes annotated directly (3):
- BDP1 (B double prime 1, subunit of RNA polymerase III transcription initiation factor IIIB): part of, IBA; IEA
- BRF2 (BRF2 RNA polymerase III transcription initiation factor subunit): part of, IEA
- BRF1 (BRF1 RNA polymerase III transcription initiation factor subunit): part of, IBA
